xeroderma pigmentosum variant type
Saccharomyces cerevisiae S288C, Alliance of Genome Resources disease annotations

A xeroderma pigmentosum characterized by normal DNA excision repair, but defective postreplication repair that has material basis in mutations in the POLH gene on chromosome 6p21.1.

Identifier: DOID:0110847
Synonyms: Photosensitivity with defective DNA synthesis; Xeroderma pigmentosum with normal DNA repair rates; XPV
Parent terms: is a xeroderma pigmentosum
Evidence codes: IEA electronic annotation

Associated genes (1):
- RAD30 (DNA-directed DNA polymerase eta): implicated via orthology, IEA based on POLH (Hsa), Polh (Mmu)
